Organism: Homo sapiens
Source: Probes & Drugs

Targets (8):
- ATM (ATM serine/threonine kinase): biochemical pActivity 4.7
- CYP1A2 (cytochrome P450 family 1 subfamily A member 2): biochemical pActivity 6.05
- CYP2C19 (cytochrome P450 family 2 subfamily C member 19): biochemical pActivity 5.8
- KMT2A (lysine methyltransferase 2A): biochemical pActivity 4.55
- MAOB (monoamine oxidase B): cellular pActivity 4.74
- MAPT (microtubule associated protein tau): biochemical pActivity 4.8
- MEN1 (menin 1): biochemical pActivity 4.55
- USP2 (ubiquitin specific peptidase 2): biochemical pActivity 4.9

Compound: PD225929
